nitric oxide-cGMP-mediated signaling
Homo sapiens, Harmonizome dataset GO Biological Process Annotations 2025

Link: http://amigo.geneontology.org/amigo/term/GO:0038060
Set type: biological process
Association: gene-biological process associations from curated gene annotations
Measurement: association by literature curation

Genes (10):
- INS (insulin)
- AGTR2 (angiotensin II receptor type 2)
- GUCY1A1 (guanylate cyclase 1 soluble subunit alpha 1)
- APOE (apolipoprotein E)
- ATP2B4 (ATPase plasma membrane Ca2+ transporting 4)
- CD36 (CD36 molecule (CD36 blood group))
- GUCY1B1 (guanylate cyclase 1 soluble subunit beta 1)
- AGXT (alanine--glyoxylate aminotransferase)
- THBS1 (thrombospondin 1)
- KCNC2 (potassium voltage-gated channel subfamily C member 2)
